Organism: Homo sapiens
Source: miEAA, miRTarBase mature

microRNAs (32):
- hsa-miR-6808-5p
- hsa-miR-455-3p
- hsa-miR-7160-5p
- hsa-miR-5186
- hsa-miR-3689d
- hsa-miR-4722-5p
- hsa-miR-6840-3p
- hsa-miR-6880-5p
- hsa-miR-6884-5p
- hsa-miR-6746-5p
- hsa-miR-6499-3p
- hsa-miR-1827
- hsa-miR-1227-3p
- hsa-miR-665
- hsa-miR-4537
- hsa-miR-4768-3p
- hsa-miR-7847-3p
- hsa-miR-6516-5p
- hsa-miR-4649-3p
- hsa-miR-4478
- hsa-miR-6771-5p
- hsa-miR-6851-5p
- hsa-miR-6134
- hsa-miR-6086
- hsa-miR-940
- hsa-miR-6893-5p
- hsa-miR-606
- hsa-miR-485-5p
- hsa-miR-550b-2-5p
- hsa-miR-4733-5p
- hsa-miR-377-5p
- hsa-miR-3929

microRNA set: SLC36A2
